# IL-10

Organism: Homo sapiens
Source: DGIdb

Targets (5):
- PTGER1 (prostaglandin E receptor 1): NCI
- IL10RA (interleukin 10 receptor subunit alpha): agonist; GuideToPharmacology
- OSM (oncostatin M): NCI
- HSPB2 (heat shock protein family B (small) member 2): NCI
- ALK (ALK receptor tyrosine kinase): NCI
